microRNA set: positive regulation of neuronal action potential (GO:1904457)
Species: Mus musculus
Database: miEAA, GO Annotations indirect mature

microRNAs (17):
- mmu-miR-124-3p
- mmu-miR-129-1-3p
- mmu-miR-129-2-3p
- mmu-miR-149-5p
- mmu-miR-17-3p
- mmu-miR-1896
- mmu-miR-190a-5p
- mmu-miR-3087-3p
- mmu-miR-327
- mmu-miR-329-3p
- mmu-miR-340-5p
- mmu-miR-3470b
- mmu-miR-3471
- mmu-miR-362-3p
- mmu-miR-466q
- mmu-miR-539-5p
- mmu-miR-706
